Norspermidine
Homo sapiens, Harmonizome dataset HMDB Metabolites of Enzymes

Link: http://www.hmdb.ca/metabolites/HMDB11634
Set type: metabolite
Association: protein-metabolite associations by manual literature curation
Measurement: association by literature curation

Genes (20):
- AGMAT (agmatinase (putative))
- ALDH9A1 (aldehyde dehydrogenase 9 family member A1)
- AMD1 (adenosylmethionine decarboxylase 1)
- BBOX1 (gamma-butyrobetaine hydroxylase 1)
- BHMT (betaine--homocysteine S-methyltransferase)
- BHMT2 (betaine--homocysteine S-methyltransferase 2)
- CHDH (choline dehydrogenase)
- DMGDH (dimethylglycine dehydrogenase)
- GATM (glycine amidinotransferase)
- HDC (histidine decarboxylase)
- MTAP (methylthioadenosine phosphorylase)
- OAZ1 (ornithine decarboxylase antizyme 1)
- ODC1 (ornithine decarboxylase 1)
- PDPR (pyruvate dehydrogenase phosphatase regulatory subunit)
- PMF1 (polyamine modulated factor 1)
- SARDH (sarcosine dehydrogenase)
- SAT1 (spermidine/spermine N1-acetyltransferase 1)
- SMOX (spermine oxidase)
- SMS (spermine synthase)
- TMLHE (trimethyllysine hydroxylase, epsilon)
